Organism: Mus musculus
Source: miEAA, GO Annotations indirect mature

microRNAs (58):
mmu-miR-10a-5p, mmu-miR-10b-5p, mmu-miR-1187, mmu-miR-1195, mmu-miR-1198-5p, mmu-miR-1199-5p, mmu-miR-124-3p, mmu-miR-129-1-3p, mmu-miR-129-2-3p, mmu-miR-134-5p, mmu-miR-155-5p, mmu-miR-1896, mmu-miR-1b-5p, mmu-miR-297a-5p, mmu-miR-297b-3p, mmu-miR-297b-5p, mmu-miR-297c-5p, mmu-miR-298-5p, mmu-miR-3072-3p, mmu-miR-3075-5p, mmu-miR-3079-5p, mmu-miR-3082-5p, mmu-miR-3089-5p, mmu-miR-3095-5p, mmu-miR-339-5p,
mmu-miR-343, mmu-miR-3471, mmu-miR-3473d, mmu-miR-381-3p, mmu-miR-384-3p, mmu-miR-434-3p, mmu-miR-466a-3p, mmu-miR-466a-5p, mmu-miR-466b-3p, mmu-miR-466c-3p, mmu-miR-466d-3p, mmu-miR-466d-5p, mmu-miR-466e-3p, mmu-miR-466e-5p, mmu-miR-466h-3p, mmu-miR-466i-5p, mmu-miR-466k, mmu-miR-466l-5p, mmu-miR-466m-3p, mmu-miR-466o-3p, mmu-miR-466p-3p, mmu-miR-466p-5p, mmu-miR-467g, mmu-miR-511-3p, mmu-miR-5119,
mmu-miR-5135, mmu-miR-539-3p, mmu-miR-665-3p, mmu-miR-674-5p, mmu-miR-706, mmu-miR-709, mmu-miR-712-5p, mmu-miR-876-5p

microRNA set: death effector domain binding (GO:0035877)
